Progenitor Cell Brain Human
Homo sapiens, Enrichr library CellMarker 2024

Set type: marker genes of a cell type
Resource: http://bio-bigdata.hrbmu.edu.cn/CellMarker/

Genes (18):
DCX EMX1 EOMES FOS FOXG1 IL7R MKI67 MSI1 NES NGFR NKX2-1 OLIG2 PAX6 RPLP0 SOX10 SOX2 TCF7 VIM
